# meiotic cell cycle process involved in oocyte maturation

Organism: Bos taurus
Source: Gene Ontology annotations
Aspect: biological process
Evidence codes: IEA electronic annotation; IMP mutant phenotype

Any meiotic cell cycle process that is involved in oocyte maturation.

Genes annotated directly (4):
- EDN1 (endothelin 1): involved in, IEA
- EDNRA (endothelin receptor type A): involved in, IEA
- NPPC (natriuretic peptide C): involved in, IEA
- PGRMC1 (progesterone receptor membrane component 1): involved in, IMP PMID:20739377

Identifier: GO:1903537
Parent terms: is a meiotic cell cycle process; part of oocyte maturation
